Organism: Homo sapiens
Source: Harmonizome dataset Pathway Commons Protein-Protein Interactions
Set type: interacting protein
Association: protein-protein associations from low-throughput or high-throughput protein-protein interaction data
Measurement: association by data aggregation

Genes (47):
- AHSA1 (activator of HSP90 ATPase activity 1)
- BAG2 (BAG cochaperone 2)
- CCDC117 (coiled-coil domain containing 117)
- CDC37 (cell division cycle 37, HSP90 cochaperone)
- CDK11A (cyclin dependent kinase 11A)
- CHORDC1 (cysteine and histidine rich domain containing 1)
- CNOT6 (CCR4-NOT transcription complex subunit 6)
- CSNK1A1 (casein kinase 1 alpha 1)
- EFTUD2 (elongation factor Tu GTP binding domain containing 2)
- FKBP4 (FKBP prolyl isomerase 4)
- FKBP5 (FKBP prolyl isomerase 5)
- FLII (FLII actin remodeling protein)
- GNA11 (G protein subunit alpha 11)
- GNA14 (G protein subunit alpha 14)
- GNAQ (G protein subunit alpha q)
- HRAS (HRas proto-oncogene, GTPase)
- HSP90AA1 (heat shock protein 90 alpha family class A member 1)
- HSP90AB1 (heat shock protein 90 alpha family class B member 1)
- HSPA8 (heat shock protein family A (Hsp70) member 8)
- ITPR1 (inositol 1,4,5-trisphosphate receptor type 1)
- ITPR2 (inositol 1,4,5-trisphosphate receptor type 2)
- ITPR3 (inositol 1,4,5-trisphosphate receptor type 3)
- KIT (KIT proto-oncogene, receptor tyrosine kinase)
- LIMS1 (LIM zinc finger domain containing 1)
- MYLK2 (myosin light chain kinase 2)
- NRAS (NRAS proto-oncogene, GTPase)
- NUDCD3 (NudC domain containing 3)
- POLR2E (RNA polymerase II, I and III subunit E)
- PPP2R1A (protein phosphatase 2 scaffold subunit Aalpha)
- PPP5C (protein phosphatase 5 catalytic subunit)
- PRPF8 (pre-mRNA processing factor 8)
- PRR14L (proline rich 14 like)
- PTGES3 (prostaglandin E synthase 3)
- RRAS (RAS related)
- SACK1H (scaffolding CK1 anchoring protein H)
- SIAH1 (siah E3 ubiquitin protein ligase 1)
- SIAH2 (siah E3 ubiquitin protein ligase 2)
- STUB1 (STIP1 homology and U-box containing protein 1)
- SUGT1 (SGT1 assembly cochaperone of MIS12 kinetochore complex)
- TFIP11 (tuftelin interacting protein 11)
- TOMM34 (translocase of outer mitochondrial membrane 34)
- TTC4 (tetratricopeptide repeat domain 4)
- TTC9C (tetratricopeptide repeat domain 9C)
- UBC (ubiquitin C)
- UNC45A (unc-45 myosin chaperone A)
- URI1 (URI1 prefoldin like chaperone)
- USP19 (ubiquitin specific peptidase 19)

Gene set: PLCE1
phospholipase C, epsilon 1. This gene encodes a phospholipase enzyme that catalyzes the hydrolysis of phosphatidylinositol-4,5-bisphosphate to generate two second messengers: inositol 1,4,5-triphosphate (IP3) and diacylglycerol (DAG). These second messengers subsequently regulate various processes affecting cell growth, differentiation, and gene expression. This enzyme is regulated by small monomeric GTPases of the Ras and Rho families and by heterotrimeric G proteins. In addition to its phospholipase C catalytic activity, this enzyme has an N-terminal domain with guanine nucleotide exchange (GEF) activity. Mutations in this gene cause early-onset nephrotic syndrome; characterized by proteinuria, edema, and diffuse mesangial sclerosis or focal and segmental glomerulosclerosis. Alternative splicing results in multiple transcript variants encoding distinct isoforms.[provided by RefSeq, Sep 2009] (NCBI Entrez Gene Database, 51196)
Link: http://www.ncbi.nlm.nih.gov/gene/51196
